Organism: Mus musculus
Source: MSigDB 2026.2.Mm, GO biological process

Members (46):
Ccl21a, Cdk10, Trim32, Slit2, Kank1, Arhgap44, Abi3, Wdr44, Evl, Ccp110, Lima1, Gdi2, Evi5l, Dnm2, Usp9x, Lpar1, Tchp, Luzp1, Actr3, Nrxn1, Cfl1, Rab10, Arhgef2, Pfn2, Tbc1d7,
Yap1, Odf2l, Anp32a, Stap1, Rab3ip, Akt1, Marchf7, Prkcd, Plxnb3, Limk2, Hrg, Rap1gap, Cep128, Cep97, Tacstd2, Tesk1, Tbc1d30, Mak, Kif24, Arhgap24, Mphosph9

Gene set: GOBP_NEGATIVE_REGULATION_OF_PLASMA_MEMBRANE_BOUNDED_CELL_PROJECTION_ASSEMBLY
negative regulation of plasma membrane bounded cell projection assembly
Exact source: GO:0120033
